# Turner syndrome

Organism: Homo sapiens
Source: Enrichr library Jensen DISEASES
Set type: genes associated with a disease
Resource: http://diseases.jensenlab.org/

Genes (28):
IGFBP3, PDP1, SHOX, SHOX2, ZFX, TSPY10, AGO2, AFP, UTY, ZXDA, ZFY, AMELY, GHR, PRDM7, ZXDB, BMP15, RPS4Y1, XIST, AMELX, RPS4X, DAZ1, EFHC2, GH1, PAPPA, GDF9,
USP9Y, TSPY1, RUSF1
